Organism: Homo sapiens
Source: DSigDB
Evidence: Therapeutic Target Database

Inhibitor (4):
- AVPR1A (arginine vasopressin receptor 1A)
- AVPR2 (arginine vasopressin receptor 2)
- OXTR (oxytocin receptor)
- AVPR1B (arginine vasopressin receptor 1B)

Compound: CHEMBL221436
